Organism: Mus musculus
Source: UniBind robust binding sites (part 3 of 4)
Method: ChIP-seq peaks with a well-placed motif match, within 1000 bases of a transcription start site; from most of the collection's experiments

Genes with a site, most supported first, continued:
Serpine1, Mir8116, Ufsp1, Pop7, 9130604C24Rik, ENSMUSG00000090873, Fbxo24, Pilrb1, Pilrb2, Nxpe5, Pvrig, Pdgfa, 6330403L08Rik, Dnaaf5, ENSMUSG00000086873, ENSMUSG00000106127, Adap1, Zfand2a, Micall2, Snx8, Brat1, ENSMUSG00000093344, Wipi2, Tnrc18, Fbxl18,
Gm43378, Zfp316, BC030343, Daglb, Rac1, Usp42, Gm15708, Arpc1b, Zfp655, Usp12, ENSMUSG00000104845, Rpl21, Gtf3a, Polr1d, Pomp, Slc46a3, ENSMUSG00000106899, Gm15408, Hmgb1, Gm24105, ENSMUSG00000105790, N4bp2l2, ENSMUSG00000106734, Samd9l, Phf14,
Tmem168, Gpr85, Smim30, 1110019D14Rik, Tfec, Tes, Gm15473, D830026I12Rik, Cav2, ENSMUSG00000085264, Wasl, Zfp800, Gcc1, Snd1, Gm17172, Atp6v1f, Nrf1, Ube2h, 1700095J07Rik, Cep41, Copg2, ENSMUSG00000085321, Plxna4os1, Gm13852, Akr1b8,
Cyren, Cnot4, Mtpn, Gm7492, Luc7l2, Kdm7a, Gm49041, 8030453O22Rik, Gm38294, Trbv10, Gstk1, Zyx, Zfp467, Lrrc61, Ccdc126, Npy, Osbpl3, Spmip4, Snx10, Hoxa1, Hotairm1, ENSMUSG00000098537, Gm15573, Creb5, 9130019P16Rik,
Gars1, Nt5c3, Vmn1r4, Abcg2, Mad2l1, Gm42889, Rpia, Krcc1, Mir8112, Gm26628, Vamp5, Mat2a, Particl, Retsat, Elmod3, Tgoln1, Pole4, ENSMUSG00000109556, Gm32591, Mob1a, Bola3, Tet3, Dguok, Dusp11, 4930553P18Rik,
Pcyox1, C87436, Pcbp1, Gm44292, Gmcl1, Gm44036, Anxa4, Nfu1, Arhgap25, Gm44198, Cnbp, ENSMUSG00000107798, H1f10, Gm5577, ENSMUSG00000106591, Xpc, Lsm3, Nr2c2, Kbtbd8, ENSMUSG00000085413, AY512915, Eogt, Gm44065, Tmf1, Ppp4r2,
Trnt1, Itpr1, Bhlhe40, 0610040F04Rik, Mtmr14, Ogg1, Gm15492, Tada3, Arpc4, Jagn1, Irak2, Gm43912, Tatdn2, Atg7, Vgll4, Plxnd1, Tmcc1, Washc2, 9530062K07Rik, Rassf4, Gm43863, Bms1, Ninj2, Hdhd5, Bcl2l13,
ENSMUSG00000108125, Gm44260, Gm15856, M6pr, Apobec1, Slc2a3, Gm5112, Necap1, Clec4e, Grcc10, Rnu7, Eno2, Spsb2, Tpi1, Mlf2, Ing4, Gm44597, ENSMUSG00000107761, Tnfrsf1a, ENSMUSG00000101191, Parp11, Klrb1c, ENSMUSG00000079295, Olr1, Gabarapl1,
ENSMUSG00000097675, Etv6, Dusp16, Crebl2, Cdkn1b, Atf7ip, Gm44140, H4c16, Gm43969, BC049715, Strap, Dera, Pyroxd1, Recql, Golt1b, Ldhb, Irag2, ENSMUSG00000087277, Med21, Amn1, Gm5340, Tarm1, Tsen34, Mboat7, Pira13,
Lilra6, ENSMUSG00000108712, Hspbp1, Tmem238, Ube2s, Isoc2b, Nat14, Ssc5d, Zfp28, Rps5, Trim28, Chmp2a, Ube2m, ENSMUSG00000087915, Meis3, Inafm1, Slc1a5, Prkd2, ENSMUSG00000108807, Mill2, Six5, Eml2, Mir330, Vasp, Fosb,
ENSMUSG00000108854, Gm23099, Apoc2, Tomm40, Lncob1, Nectin2, Gm44659, Smg9, Pou2f2, Dedd2, 4732471J01Rik, B9d2, Ccdc97, Itpkc, Coq8b, Numbl, ENSMUSG00000084974, Gm20479, Sertad3, Fbl, ENSMUSG00000109015, Supt5, Rps16, ENSMUSG00000077711, Gm44710,
Samd4b, Ech1, Actn4, Rasgrp4, Catsperg1, Zfp420, Gm26920, Zfp566, Zfp382, Capns1, Tyrobp, Nfkbid, Kmt2b, Mir3569, Lsr, Fam187b, Fxyd5, Lgi4, Scn1b, Gm10640, Gramd1a, ENSMUSG00000099536, Uba2, Cebpg, Gm45096,
Ccne1, 1600014C10Rik, Pop4, Gm28453, Siglece, Ctu1, Klk1b12-ps, Scaf1, Rras, Nosip, Prrg2, Rpl13a, Gm45713, Flt3l, Pih1d1, Aldh16a1, ENSMUSG00000084519, Gys1, Ruvbl2, ENSMUSG00000076036, Ftl1, Dhdh, Bcat2, Dbp, Tmem143,
Syngr4, Emp3, Odad1, Gm45442, Gtf2h1, Hps5, Misfa, Tmem86a, Gm45474, Prmt3, Klf13, Gm32633, Mtmr10, Gm45212, Mphosph10, Mcee, Lrrk1, Mef2a, Lrrc28, ENSMUSG00000069196, Anpep, Zfp710, Gm45206, Ngrn, Furin,
Iqgap1, Pde8a, Cpeb1, 2900076A07Rik, ENSMUSG00000109383, Mex3b, ENSMUSG00000085080, Gm39043, Gm44826, Gm44704, Gm44995, Tmem135, Eed, E230029C05Rik, Crebzf, Pcf11, Gm15416, Usp35, Kctd21, Ints4, Rsf1, Aamdc, Tsku, Uvrag, Gm45185,
Gdpd5, Rps3, Snord15a, Rnf169, ENSMUSG00000099137, Mrpl48, Rab6a, Fam168a, Relt, ENSMUSG00000109171, Fchsd2, ENSMUSG00000110195, ENSMUSG00000110301, Inppl1, Anapc15, Lrrc51, Il18bp, Pgap2, Nup98, Trim21, Trim12a, Gm15133, Trim30c, Trim30a, Smpd1,
Taf10, Gvin1, Rpl27a, Dennd5a, Ipo7, Sbf2, Snord14a, Rps13, Gm44777, Nucb2, Xylt1, Arl6ip1, Smg1, 4930583K01Rik, Itpripl2, Knop1, Iqck, Dcun1d3, Pdzd9, ENSMUSG00000108935, Eef2k, Polr3e, Mettl9, ENSMUSG00000053358, Tnrc6a,
Arhgap17, Nsmce1, Katnip, Gtf3c1, Xpo6, Tufm, Il27, Sgf29, 2510046G10Rik, Coro1a, Mapk3, Aldoa, Ino80e, Hirip3, AI467606, Spn, Cd2bp2, Sephs2, Gm44729, Itgal, Zfp688, Prr14, Srcap, 1700008J07Rik, Zfp668,
Pycard, Gm45205, Armc5, Gm44674, Wdr11, Ate1, Tacc2, Plekha1, ENSMUSG00000086108, Gm15582, Fam53b, Eef1akmt2, Ctbp2, Fgfr2, Edrf1, Uros, Bccip, Dock1, Ptpre, 5830432E09Rik, Mki67, Glrx3, Lrrc27, Stk32c, Gm45328,
Spef1l, Zfp511, Tubgcp2, Mtg1, Bet1l, Ric8a, Gm45785, Sirt3, Psmd13, Rnh1, Pidd1, Rplp2, Cracr2b, Cd151, Gm10575, Tollip, Mob2, Lsp1, Cd81, R74862, Nap1l4, Cars1, ENSMUSG00000086828, Tnfrsf26, E230032D23Rik,
Tnfrsf23, Dhcr7, Fadd, Ccnd1, Lig4, Tnfsf13b, Irs2, Rab20, Naxd, Cars2, Ing1, Ankrd10, Mir7238, Arhgef7, Mcf2l, F10, Lamp1, Rasa3, Erich1, ENSMUSG00000074461, Atp7b, Alg11, Slc25a15, 1810012K16Rik, Smim19,
Slc20a2, Plat, Gm45412, Golga7, Adam3, Adam9, Tm2d2, Nsd3, Plpp5, ENSMUSG00000110127, Lsm1, Bag4, Ash2l, Gm45411, ENSMUSG00000087981, 2310008N11Rik, Plpbp, ENSMUSG00000091154, Mak16, ENSMUSG00000049476, Rbpms, Saraf, Dusp4, ENSMUSG00000054247, Eri1,
Gm38414, Lonrf1, Pcm1, Asah1, Frg1, Cyp4v3, Gm45479, E030037K01Rik, Aga, Hmgb2, Galnt7, Clcn3, Nek1, ENSMUSG00000110157, Gm32568, ENSMUSG00000087266, Psd3, Atp6v1b2, Slc18a1, Zfp869, Gmip, Tssk6, Yjefn3, Cope, Ddx49,
Kxd1, Isyna1, Ssbp4, Gdf15, Lsm4, Jund, ENSMUSG00000080058, Pik3r2, ENSMUSG00000100691, Arrdc2, Ccdc124, Myo9b, Haus8, Ocel1, Nr2f6, Mrpl34, Ano8, Tmem221, Slc27a1, Colgalt1, Unc13a, Jak3, B3gnt3, Zfp617, Cyp4f18,
Tpm4, Rab8a, Gm16091, Fam32a, Ap1m1, Nwd1, Large1, Tom1, Gm45822, Arhgap10, ENSMUSG00000097882, Lsm6, Smad1, Inpp4b, Il15, Tecr, Pkn1, Ddx39a, Adgre5, Rfx1, C330011M18Rik, Gm26887, Mir27a, Mir24-2, Mir23a,
Gm26532, Mir3074-2, Zswim4, D8Ertd738e, Lyl1, Calr, ENSMUSG00000087685, ENSMUSG00000118643, Dhps, Orc6, Lonp2, Gm27168, Adcy7, Nod2, Chd9, Lpcat2, Bbs2, Nlrc5, Ciapin1, Coq9, Gins3, Cnot1, Tk2, Dync1li2, ENSMUSG00000110630,
Pdp2, ENSMUSG00000064494, Hsf4, E2f4, Elmo3, Tmem208, Fbxl9, Atp6v0d1, ENSMUSG00000104168, Ctcf, Gm5914, Nutf2, ENSMUSG00000110586, Slc12a4, Dpep2nb, Dus2, Ddx28, Zfp90, Terf2, Mir7075, Dhodh, Ist1, Ddx19a, Exosc6, Glg1,
Rfwd3, Mlkl, Zfp1, Gabarapl2, ENSMUSG00000090217, Maf, Cmc2, Cenpn, Mlycd, Cotl1, 6430548M08Rik, Gse1, Mthfsd, Cyba, Rnf166, Ctu2, Aprt, Gm45894, Chmp1a, Spata33, Vps9d1, Tcf25, Taf5l, Fsaf1, Gnpat,
Disc1, Coa6, ENSMUSG00000110498, Itgb1, Zfp1006, Kbtbd3, Aasdhppt, Mmp13, Mmp12, Mmp27, Maml2, Cep57, Fam76b, Cwc15, Kdm4d, Med17, Bkgd, Zfp558, Zfp846, Shfl, Dnmt1, Icam1, Fdx2, Gm49373, Keap1,
Kri1, Slc44a2, Gm39302, Ilf3, Tmed1, Yipf2, Timm29, Smarca4, Kank2, Rgl3, Zfp653, Gm16845, Gm49318, Zfp809, Septin7, Eepd1, Gm25346, Gm48796, Zbtb44, Aplp2, Prdm10, 4930517E14Rik, Gm38346, Fli1, St3gal4,
4930581F22Rik, Tirap, Slc37a2, Gm48081, Gm47633, Ccdc15, Msantd2, Siae, Spa17, Hspa8, Ubash3b, ENSMUSG00000111167, Arhgef12, Usp2, Hinfp, Hmbs, Slc37a4, Gm26306, Cenatac, Phldb1, Ift46, Ube4a, Mir7086, Cep164, Sik3,
Cadm1, Nxpe1-ps, Gm5617, Rbm7, Pts, Gm47077, Fdxacb1, Cfap68, Layn, Ddx10, Poglut3, Npat, Atm, Cul5, Gm16124, Rab39a, Idh3a, Etfa, Pstpip1, Gm47175, Snx33, Sin3a, Ulk3, Csk, Ubl7,
Gm47271, ENSMUSG00000095956, ENSMUSG00000052143, ENSMUSG00000111180, Tle3, ENSMUSG00000074256, Cln6, Aagab, Iqch, Smad6, Snapc5, Gm48855, Map2k1, Rab11a, Ints14, Pdcd7, Plekho2, Snx1, Usp3, Rab8b, Rps27l, Lactb, ENSMUSG00000086648, Bnip2, Gm28731,
Gtf2a2, Gm10642, Mindy2, Aqp9, Polr2m, Gm37879, Zfp280d, Gm27253, Gnb5, ENSMUSG00000111348, Tmod3, Gm47795, ENSMUSG00000065037, C920006O11Rik, ENSMUSG00000087052, Irak1bp1, Phip, Syncrip, Bcl2a1b, Gm29094, Gm47409, Ctsh, ENSMUSG00000111666, Plscr1, Slc9a9,
Rnf7, ENSMUSG00000100522, ENSMUSG00000102097, Nmnat3, Copb2, ENSMUSG00000051074, Nck1, Msl2, Topbp1, Cdv3, Atp2c1, Wdr82, Rad54l2, Rbm15b, Manf, ENSMUSG00000090207, Mapkapk3, Cish, Hyal3, ENSMUSG00000102324, Gm20661, Inka1, 4921523L03Rik, Gmppb, Rhoa,
Tcta, Usp19, Ndufaf3, ENSMUSG00000103103, Dalrd3, Prkar2a, Slc26a6, Uqcrc1, Pfkfb4, Gm38004, Ccdc51, Tma7, Smarcc1, Kif9, Klhl18, Prss43, Pdcd6ip, Clasp2, Glb1, Tmppe, Cmtm6, ENSMUSG00000098127, Azi2, Csrnp1, ENSMUSG00000111639,
Cx3cr1, ENSMUSG00000111792, Rpsa, Rpl14, ENSMUSG00000110730, Gm34425, 1700020M21Rik, Ctnnb1, Gm47095, Sec22c, Ano10, Exosc7, Zdhhc3, Lars2, Ccr3, Ppp1r3f, Plp2, Gripap1, Slc35a2, Pqbp1, Timm17b, Was, Wdr13, Cybb, 1810030O07Rik,
Med14, Gm14634, Usp9x, Ddx3x, Dock11, Lonrf3, Pgrmc1, Slc25a5, Steep1, Cul4b, Mcts1, Thoc2, Stag2, Ocrl, Sash3, Elf4, AW822252, ENSMUSG00000058932, ENSMUSG00000105367, F9, Cd99l2, Vma21, Zfp275, Bcap31, Abcd1,
Idh3g, Ssr4, Arhgap4, Renbp, Hcfc1, Emd, Rpl10, Gm14846, Dnase1l1, F8, Fundc2, ENSMUSG00000088278, Prkx, Gm9051, Yipf6, Efnb1, Pdzd11, Kif4, Gdpd2, ENSMUSG00000085314, Gm14902, Il2rg, ENSMUSG00000092463, Cxcr3, Ercc6l,
Phka1, ENSMUSG00000081004, ENSMUSG00000099287, Ftx, Abcb7, Uprt, Pgk1, Btk, Armcx3, Zmat1, Morf4l2, Tbc1d8b, Acsl4, Tmem164, Gm8199, Phf8, Huwe1, Ribc1, Smc1a, Gm8534, Acot9, Sms, Mbtps2, Eif1ax, Bclaf3,
Piga, Tceanc, Gm1720, Gm15232, Tlr7, Msl3, Hccs, Gm15246, Mid1, G530011O06Rik, ENSMUSG00000079671, Sgk3, Arfgef1, Ncoa2, Eya1, Terf1, Mcm3, Paqr8, 6720483E21Rik, Efhc1, Cnnm3, ENSMUSG00000102231, Eif5b, Txndc9, Npas2,
Tbc1d8, Snord89, Creg2, ENSMUSG00000102985, Il1rl2, AI597479, Tgfbrap1, Nck2, Wdr75, ENSMUSG00000099135, Gm8419, Gls, Gm37242, Inpp1, Ormdl1, Pms1, Gm28778, Asnsd1, Gm28551, Asdurf, Ankrd44, Mars2, Kctd18, ENSMUSG00000089822, Bzw1,
Orc2, Gm15834, Als2, Cdk15, Sumo1, Nop58, Bmpr2, Wdr12, Nbeal1, Raph1, Eef1b2, Ndufs1, Klf7, Creb1, Ccnyl1, 2810408I11Rik, Lancl1, ENSMUSG00000099707, ENSMUSG00000094050, Xrcc5, Smarcal1, Rpl37a, Zfp142, Bcs1l, ENSMUSG00000093155,
Rnf25, Stk36, Cyp27a1, Slc23a3, Abcb6, Tuba4a, Dnpep, Chpf, Tmem198, Acsl3, Utp14b, Ap1s3, Wdfy1, ENSMUSG00000104497, Mrpl44, Rhbdd1, Agfg1, ENSMUSG00000093782, Trip12, Fbxo36, Slc16a14, Cab39, Gm28100, Htr2b, B3gnt7,
Gm28626, Nucleolin, ENSMUSG00000073627, Gm45908, Dis3l2, Gm37447, Eif4e2, Gm19582, Ugt1a6b, Mroh2a, Gpr35, Pask, Ppp1r7, Septin2, Sept2, Stk25, D2hgdh, Fam174a, Gm53038, Phlpp1, Gm20753, Kdsr, Serpinb10, Tsn, Ptpn4,
Dbi, 3110009E18Rik, Marco, Gm37772, Ccnt2, 2900009J06Rik, Rab3gap1, Ubxn4, Mcm6, Dars1, Pfkfb2, Gm29427, Il10, Eif2d, Rab29, Nucks1, Slc45a3, Gm29103, Cdk18, Gm29629, Mdm4, Gm29257, Btg2, Tmem183a, Platr1,
Klhl12, Gm37935, Timm17a, Gm37552, Ddx59, 9230116N13Rik, ENSMUSG00000104509, ENSMUSG00000102277, ENSMUSG00000102822, ENSMUSG00000103152, Zbtb41, Uchl5, Ro60, Gm29170, Gm7266, Pla2g4a, Gm37671, Gm46246, Shcbp1l, Ier5, Tor1aip1, Tor1aip2, Axdnd1, Gm37648, Fam20b,
Mrps14, Gm36975, Gm22357, Cenpl, Dars2, Tnfsf18, Pigc, Gm38304, 2810442N19Rik, Mettl13, Gm16548, Slc19a2, Mpzl1, Rcsd1, ENSMUSG00000088246, Aldh9a1, ENSMUSG00000095752, Mgst3, Nuf2, Hsd17b7, 3110045C21Rik, Atf6, ENSMUSG00000053925, Gm10522, Gm26110,
Mpz, Sdhc, B4galt3, Nectin4, Alyref2, ENSMUSG00000091993, ENSMUSG00000094668, Slamf7, Cd48, ENSMUSG00000103083, Vsig8, Slamf8, Or10aa3, Fh1, Opn3, Chml, Sdccag8, ENSMUSG00000103367, Gm37306, ENSMUSG00000101746, Adss2, Desi2, Parp1, Lin9, Acbd3,
Sde2, Pycr2, Nvl, Wdr26, ENSMUSG00000081214, Fbxo28, Trp53bp2, ENSMUSG00000073482, Gm37069, Mia3, Hlx, Mtarc1, Rrp15, ENSMUSG00000097784, Rps6kc1, Angel2, Gm38161, Gm37168, Nenf, Pacc1, Ints7, Dtl, Lpgat1, Slc30a1, 1700034H15Rik,
ENSMUSG00000097416, Gm10516, Gm37055, Rcor3, ENSMUSG00000094131, ENSMUSG00000100872, Hsd11b1, 4930503O07Rik, A330023F24Rik, Gm16897, Gm37334, ENSMUSG00000103867, Plekhg1, ENSMUSG00000082247, Esr1, Cnksr3, Pcmt1, Tab2, Ust, Gm26674, Sash1, Utrn, Fuca2, Adgrg6, ENSMUSG00000111888,
Gm47710, Txlnb, Gm20655, Heca, Reps1, Ifngr1, Hbs1l, E030030I06Rik, Epb41l2, Rnf146, Gm30698, Cenpw, Trmt11, Hey2, Gm47693, Zup1, Nt5dc1, Marcks, Fyn, Slc16a10, Gtf3c6, ENSMUSG00000065870, Snord3a, Amd1, Cdk19,
ENSMUSG00000038491, Ak9, Zbtb24, Afg1l, Sec63, Scml4, Bend3, Qrsl1, Rtn4ip1, Prdm1, Gm48061, Gm5950, Gm35154, Prep, Lilrb4a, Gopc, Gja1, Serinc1, Fabp7, Gcc2, Anapc16, Ascc1, Chst3, Slc29a3, ENSMUSG00000112592,
Pldi, Gm48074, Lrrc20, Aifm2, Neurog3, Hk1, Hk1os, Dnajc12, Reep3, Nrbf2, Rtkn2, Arid5b, Cdk1, Tfam, Ipmk, Bcr, Ggt5, Cabin1, Ddt, Mif, Chchd10, Pofut2, Gm10941, Pttg1ip, Krtap12-21,
Gatd3a, ENSMUSG00000084496, Rrp1, Tpgs1, Cdc34, Bsg, Gm25794, Med16, ENSMUSG00000095023, Cnn2, Abca7, Midn, Dazap1, Adamtsl5, Uqcr11, Abhd17a, Gm29093, Slc39a3, Map2k2, Dapk3, ENSMUSG00000053603, Zfr2, Tjp3, Pip5k1c, Cactin,
Dohh, Gna11, Tle6, Zfp873, Hcfc2, Nfyb, Gm40723, Tcp11l2, Gm25657, Mterf2, Bpifc, 1810014B01Rik, Hsp90b1, Ttc41, ENSMUSG00000092686, Washc3, Arl1, Gm4925, Scyl2, 1500026H17Rik, Ikbip, Apaf1, Cdk17, Elk3, Ccdc38,
Nr2c1, Ndufa12, 5730420D15Rik, Mrpl42, Gm33543, ENSMUSG00000094249, Gm48521, Galnt4, Gm48768, Cep290, Tmtc3, Rlig1, Gm15663, Ppp1r12a, ENSMUSG00000112430, Cnot2, Gm31593, Yeats4, Gm48772, Cpsf6, Cand1, Tmbim4, Llph, Lemd3, Kics2,
Usp15, ENSMUSG00000099088, Gm4129, Atp23, Ctdsp2, Mettl1, Eef1akmt3, Dtx3, F420014N23Rik, Pip4k2c, Dctn2, Gm48815, Nab2, ENSMUSG00000040195, Gls2, Timeless, Nabp2, Myl6, Esyt1, Zc3h10, Erbb3, Rps26, Suox, Rab5b, Pym1,
Mmp19, Ormdl2, Sarnp, Bloc1s1, Or6c3, Drg1, Gm11944, Pik3ip1, Gm12592, Limk2, Inpp5j, Selenom, Morc2a, Tug1, ENSMUSG00000084170, Rnf215, Sf3a1, Ccdc157, Ascc2, Pold2, Tmed4, Ppia, ENSMUSG00000086839, Purb, Gm24000,
Upp1, Gm11998, Ikzf1, ENSMUSG00000085652, Sec61g, Fbxo48, Eldr, Cnrip1, Ppp3r1, C1d, Slc1a4, B3gnt2, Commd1, Commd1b, ENSMUSG00000085665, Usp34, Ppp4r3b, ENSMUSG00000086725, Mtif2, Gm12092, Acyp2, Psme4, Cpeb4, Nprl3, Sh3pxd2b,
Ubtd2, Efcab9, Npm1, Ccng1, Ttc1, Clint1, Thg1l, Rack1, Gm25296, Irgm1, Cnot6, Mapk9, Canx, Rufy1, Col23a1, Phykpl, N4bp3, D930048N14Rik, Cdkl3, Skp1, Vdac1, ENSMUSG00000049427, Septin8, Kif3a, A430108G06Rik,
Il4, Irf1, Cdc42se2, Hint1, Gm2a, Slc36a1os, Larp1, Gemin5, ENSMUSG00000087347, Rnf187, Iba57, Mrpl55, 2610507I01Rik, Zkscan17, 4933439C10Rik, Cops3, Med9, Med9os, Srebf1, Tom1l2, Drc3, Llgl1, Shmt1, Grap, Ulk2,
Ncor1, Zfp287, Gm27194, Zkscan6, Adprm, Sco1, ENSMUSG00000087058, Stx8, Cfap52, Slc25a35, Ctc1, ENSMUSG00000072809, Tmem107, Gm12306, Vamp2, 9130213A22Rik, Kcnab3, Cyb5d1, Naa38, Mpdu1, Mir1934, Chrnb1, Nlgn2, Tmem256, Acap1,
2810408A11Rik, Neurl4, Acadvl, Med11, Cxcl16, Zmynd15, Psmb6, Mink1, 4930544D05Rik, Gm12319, Camta2, Kif1c, Inca1, Zfp3, Rpain, Nup88, Xaf1, Camkk1, 4732414G09Rik, Ncbp3, Ctns, Shpk, Cluh, Srr, Smg6,
Ovca2, Dph1, Rilp, Scarf1, Pitpna, ENSMUSG00000085088, Vps53, Dbil5, Gemin4, Abr, Cpd, Blmh, Ssh2, Abhd15, Flot2, Fam222b, Supt6, Sdf2, Nos2, Nf1, AU040972, Rab11fip4os2, Mir193a, Utp6, Suz12,
Atad5, Tefm, Rnf135, Rhot1, 5730455P16Rik, Myo1d, ENSMUSG00000109297, Gm17268, ENSMUSG00000081828, Cct6b, Zfp830, Lig3, Gm11423, Nle1, ENSMUSG00000064856, AA465934, Ap2b1, Mmp28, Taf15, ENSMUSG00000084666, Ddx52, Synrg, Aatf, Lhx1, Mrm1,
Ggnbp2, Myo19, Pigw, Usp32, Mir21a, Dhx40, Smg8, Trim37, Gm11491, ENSMUSG00000096205, ENSMUSG00000088184, ENSMUSG00000098925, ENSMUSG00000105115, Rnf43, ENSMUSG00000084796, Gm11496, Pctp, Tom1l1, Tob1, Luc7l3, Abcc3, Chad, Lrrc59, Dlx4, Kat7,
Gm11520, Fam117a, Gm11521, Slc35b1, Gm29477, Ube2z, Atp5mc1, Hoxb4, Cbx1, Sp2, Gm11532, Scrn2, Kpnb1, Socs7, Arhgap23, Srcin1, Cisd3, Spmap1, B230217C12Rik, Fbxo47, Plxdc1, Ormdl3, Lrrc3c, Psmd3, ENSMUSG00000085955,
Thra, ENSMUSG00000088485, Gjd3, Krt10, Acly, Cnp, Hspb9, Rab5c, Kcnh4, Stat5b, Stat3, Atp6v0a1, Naglu, Coasy, Mlx, Retreg3, Tubg1, Becn1, Rundc1, Gm27029, Ptges3l, Ifi35, Vat1, Rnd2, Nbr1,
Brca1, Asb16, Tmub2, Ubtf, Ccdc43, Nmt1, Spata32, Arhgap27os3, Plekhm1, ENSMUSG00000086222, Tanc2, Map3k3, Ern1, Snord104, Gm22711, ENSMUSG00000105884, Smurf2, ENSMUSG00000099125, Gm11707, Nol11, Helz, ENSMUSG00000059706, Cep112, ENSMUSG00000099630, Map2k6,
Slc39a11, Ttyh2, Kif19a, Cd300e, Nt5c, Sumo2, Gm25364, Gga3, Mrps7, Slc25a19, Tsen54, Myo15b, Galk1, Unc13d, Srp68, Exoc7, Prpsap1, Rhbdf2, Snhg20, ENSMUSG00000088529, Mir6516, Gm34418, Afmid, Tk1, Timp2,
Engase, Cbx4, Ccdc40, Tbc1d16, Rnf213, Slc38a10, ENSMUSG00000085636, 0610009L18Rik, Actg1, Mir6935, Faap100, Oxld1, Ccdc137, Hgs, Arl16, Mcrip1, P4hb, Pcyt2, Dus1l, Ccdc57, Slc16a3, Csnk1d, Sectm1b, Narf, Qtgal,
Rab10, Dnmt3a, Adcy3, Itsn2, Gm3625, Fkbp1b, Ldah, Rhob, Laptm4a, Ttc32, Nbas, Lpin1, Cpsf3, ENSMUSG00000062352, Ywhaq, Gm4419, Taf1b, Klf11, ENSMUSG00000113587, Gm47713, Cmpk2, Rps7, Gm29541, F730043M19Rik, Snx13,
Bzw2, Ankmy2, Arl4a, Arl4aos, Immp2l, Scfd1, Gm35135, Arhgap5, Gm40884, Eapp, Cfl2, ENSMUSG00000113209, Ralgapa1, ENSMUSG00000046747, ENSMUSG00000092949, Trappc6b, Mia2, Mis18bp1, Mgat2, Rpl36al, Vcpkmt, Sos2, L2hgdh, Dmac2l, Sav1,
Nin, Gm48747, Tmx1, ENSMUSG00000112950, Frmd6, ENSMUSG00000113900, Gm46355, ENSMUSG00000113707, Arid4a, 3110056K07Rik, Jkamp, L3hypdh, Trmt5, Gm29587, Fntb, Churc1, Rab15, Gphn, Gm48226, Pigh, Rad51b, Zfyve26, Actn1, Srsf5, ENSMUSG00000112880,
Papln, Numb, Acot2, ENSMUSG00000113052, Gm47447, Zfp410, Gm47484, Abcd4, Fcf1, Arel1, Ylpm1, Dlst, Eif2b2, Gm47817, Tmed10, Gm47819, ENSMUSG00000088403, Tmed8, Samd15, Ahsa1, ENSMUSG00000106561, Flrt2, Galc, Gm47439, Gpr65,
Gm47567, Ptpn21, Gm47132, Gm26839, Efcab11, Tdp1, Rps6ka5, Trip11, ENSMUSG00000093579, Itpk1, ENSMUSG00000090185, Ddx24, Serpina3g, Dicer1, Syne3, Mir3069, Papola, Ccdc85c, Slc25a29, ENSMUSG00000113478, ENSMUSG00000113361, Hsp90aa1, Gm26912, Ankrd9, Rcor1,
Gm48248, Mark3, 2810029C07Rik, Gm15996, Zfyve21, Xrcc3, Inf2, Siva1, Zbtb42, ENSMUSG00000103898, Cep170b, Pld4, Gpr132, Pacs2, Crip1, Ighj4, Gm37511, Ighv8-9, ENSMUSG00000105123, Gm18955, Cdca7l, Sp4, Itgb8, ENSMUSG00000114091, Gm47514,
Lgals8, Edaradd, Gng4, Gm48017, Ggps1, Arid4b, Psma2, Mrpl32, ENSMUSG00000089624, Gm48776, Yae1d1, Gm48778, Gpr141, Zscan26, Nkapl, Zkscan4, H2ac15, H2bc15, ENSMUSG00000105580, H4c17, ENSMUSG00000105256, H4c18, ENSMUSG00000106440, H2bc11, H2ac11,
ENSMUSG00000105433, ENSMUSG00000104750, H4c6, H3c6, H2bc7, H2ac7, ENSMUSG00000105924, H4c4, H2bc6, ENSMUSG00000080741, H2bc4, H2ac6, H4c3, Gm11338, H3c3, H2bc3, H2ac5-ps, ENSMUSG00000106595, H1f1, Trim38, Irf4, Gm11382, Ripk1, Serpinb6a, 4930447K03Rik,
Psmg4, Eci2, Gm47731, Slc35b3, ENSMUSG00000096932, Gm47061, Tfap2a, Gcnt2, Mir5124a, Hivep1, Edn1, Tbc1d7, Gfod1, Sirt5, Cd83, 5033430I15Rik, Atxn1, Fam8a1, Nup153, Kif13a, Nhlrc1, Rnf144b, Gm37238, Cenpp, Nol8,
Fbxw17, Spin1, Gm32834, Nfil3, Thoc3, Cltb, Faf2, Nsd1, Gm47816, Rab24, Grk6, Pdlim7, Pcbd2, Macroh2a1, Tifab, Cxcl14, Klhl3, Ubqln1, Golm1, Spata31d1e, Fancc, ENSMUSG00000102282, Gm47513, Cdk20, ENSMUSG00000113696,
Slc71a2, ENSMUSG00000110393, Zfp369, Ptdss1, Mterf3, Zfp456, Gm28041, Zfp429, Zfp729b, Zfp729a, ENSMUSG00000114923, Srd5a1, Nsun2, D030007L05Rik, Lpcat1, Tppp, Gm15912, ENSMUSG00000112964, Zfp825, Gm49763, Erap1, Slf1, 2210408I21Rik, Arb2a, Lysmd3,
Polr3g, Mblac2, Edil3, ENSMUSG00000089940, Tmem167, Xrcc4, Rps23, Zcchc9, Msh3, Dhfr, Zfyve16, Jmy, Scamp1, Ap3b1, Gm9776, Wdr41, Aggf1, Poc5, Hmgcr, Gfm2, Nsa2, Enc1, Fcho2, Gm35215, Gm807,
Bdp1, Serf1, ENSMUSG00000097022, Smn1, Naip5, Naip1, Gtf2h2, Srek1, Nln, Sgtb, Cwc27, Srek1ip1, Rgs7bp, Rnf180, ENSMUSG00000114422, ENSMUSG00000042590, Depdc1b, ENSMUSG00000090358, ENSMUSG00000098836, ENSMUSG00000099323, Mir1904, ENSMUSG00000114775, Gm15287, Ncf2-rs, ENSMUSG00000114536,
Ndufs4, Pelo, Gm10734, Gm17509, 4833420G17Rik, Tcstv4, Rpp14, Kctd6, Fhit, Cep15, Gm49355, Psmd6, Gm48857, Rarb, Gm48162, Zswim8, Vcl, Ap3m1, Adk, Kat6b, Gm23502, Vdac2, Polr3a, Gm47921, Anxa11,
Slmap, Actr8, Tkt, ENSMUSG00000114553, Nek4, Glt8d1, Spcs1, Nt5dc2, Hacl1, Btd, Gm49387, Ogdhl, ENSMUSG00000115523, Mapk8, Wapl, ENSMUSG00000115007, Gm17940, Ghitm, Gm49364, Gm17173, Ero1a, Gnpnat1, ENSMUSG00000086124, Cdkn3, Samd4,
ENSMUSG00000115100, Gch1, ENSMUSG00000021846, Tmem260, Naa30, Tlr11, Or6s1, Ang2, Chd8, Gm43766, Mettl3, Trav14d-3-dv8, Trav14-3, Slc7a7, Cebpe, Slc7a8, Homez, ENSMUSG00000072492, Dcaf11, ENSMUSG00000053588, Psme1, Tm9sf1, Gm49747, Dhrs1, Nop9,
Parp4, Cpap, Mphosph8, Btf3-ps18, Pspc1, Zmym5, 2410022M11Rik, Ift88, Eef1akmt1, 1700039M10Rik, Rcbtb1, ENSMUSG00000090881, Phf11a, Cab39l, Setdb2, Spata13, Ebpl, Trim13, ENSMUSG00000097997, ENSMUSG00000098626, Ctsb, Pinx1, Hmbox1, Ints9, Extl3,
Dpysl2, Gm5464, Dock5, Chmp7, Rhobtb2, 9930012K11Rik, Gm49417, Slc39a14, Fhip2b, Dmtn, Xpo7, Fndc3a, Lrch1, Lrrc63, Cog3, Dnajc15, Epsti1, Naa16, Diaph3, Tbc1d4, Gm34643, Acod1, ENSMUSG00000115762, Gm6145, Gm31072,
1700100I10Rik, Gm49033, Abcc4, Cldn10, Dnajc3, Gm49768, Clybl, Ptger4, Gm49093, ENSMUSG00000088749, Rictor, Wdr70, Cplane1, Nadk2, Spef2, Dnajc21, Brix1, Rad1, Tars1, Zfr, Mtmr12, Gm38341, Basp1, Gm5468, ENSMUSG00000115204,
Myo10, Ank, Otulin, ENSMUSG00000115641, Dap, Cpq, Vps13b, Spag1, Gm9501, Gm10384, Gm49312, Gm8705, Atp6v1c1, Gm49254, Eif3e, Emc2, Gm10373, Deptor, Gm9920, Zhx2, 9130401M01Rik, Zhx1, Gm29394, Atad2, Ntaq1,
Gm22488, Fam91a1, Rnf139, Gm49356, Sqle, Gm7708, Lratd2, ENSMUSG00000097493, Pvt1, ENSMUSG00000098998, Cyrib, ENSMUSG00000093695, Phf20l1, Gm17035, Gm24787, Arc, Ly6a, Zc3h3, Eef1d, Tigd5, Ccdc166, Puf60, Exosc4, Gpaa1, Cyc1,
Mroh1, Vps28, Kifc2, Zftraf1, Arhgap39, Apol8, Txn2, Foxred2, Gm36738, Mfng, H1f0, Gm49544, ENSMUSG00000116287, Maff, Ddx17, Tomm22, Apobec3, Tab1, 8430426J06Rik, Xpnpep3, St13, Tef, Gm17597, Tob2, Gm49476,
Polr3h, Snu13, Mir33, Pheta2, n-R5s41, Mcat, ENSMUSG00000115925, Parvb, Parvg, Ttc38, Trmu, Gm49548, Cerk, ENSMUSG00000086424, Selenoo, Hdac10, Dennd6b, Ppp6r2, Sco2, C230037L18Rik, Alg10, Mir7648, Gxylt1, Ano6, ENSMUSG00000097643,
Scaf11, Slc38a1, Gm38144, Tmem106c, Ddx23, Rnd1, Wnt10b, Wnt1, Rhebl1, Tuba1b, ENSMUSG00000116223, Tuba1a, Gm49450, C1ql4, Spats2, ENSMUSG00000095635, Tmbim6, Smarcd1, Cers5, Lima1, Gm49494, Gm49474, Csrnp2, Tfcp2, Pou6f1,
Gm49492, I730030J21Rik, Tamalin, A330009N23Rik, Krt80, Pfdn5, Sp1, ENSMUSG00000052414, Gm37322, Zfp597, Trap1, Crebbp, Adcy9, Gm15885, Tfap4, Coro7, Dnaja3, Glyr1, Ubn1, Eef2kmt, Pmm2, Tmem186, Emp2, Ciita, Snx29,
Bfar, Pphln1-ps1, A930007A09Rik, Rrn3, Ntan1, ENSMUSG00000099314, Gm15868, Ube2v2, Mzt2, Spidr, Top3b, Snap29, Pi4ka, Crkl, Dgcr2, Gm20518, Slc25a1, Dgcr6, Prodh, Arvcf, Txnrd2, Hira, Mrpl40, Klhl24, Cyp2ab1,
Dvl3, Gm16618, Ap2m1, Alg3, Eef1akmt4, Eef1ece2, Psmd2, Fam131a, Liph, Gm49582, Rfc4, ENSMUSG00000116733, St6gal1, BC106179, Bcl6, Gm37419, Gm32312, Ccdc50, 4632428C04Rik, Tmem44, Lsg1, ENSMUSG00000116617, Bex6, Wdr53, Fbxo45,
ENSMUSG00000116957, Iqcg, Rpl35a, Osbpl11, Ccdc14, Hacd2, ENSMUSG00000116840, Gm25079, Gm49728, Kpna1, ENSMUSG00000086324, Wdr5b, Cd86, Eaf2, Golgb1, Gm49599, Fbxo40, Polq, Hgd, Ndufb4, Lrrc58, Gsk3b, Timmdc1, 4932412D23Rik, Zbtb20,
Usf3, Gtpbp8, Gm15591, Plcxd2, Dzip3, 4930542D17Rik, ENSMUSG00000022639, Gm29686, Pcnp, ENSMUSG00000097896, Riox2, Arl6, 4930547E14Rik, Pros1, Zfp654, Cggbp1, Hspa13, Nrip1, Mir99ahg, Gm49604, App, Sod1, Cfap298, ENSMUSG00000116607, Ifnar2

Transcription factor: Smad3 (SMAD family member 3)
